# Optic atrophy-ataxia-peripheral neuropathy-global developmental delay syndrome

Organism: Homo sapiens
Source: Orphanet rare diseases and associated genes

A rare mitochondrial disease characterized by a variable clinical phenotype with the core features of optic atrophy, ataxia, and hypotonia. Additional common manifestations include global developmental delay with or without regression, neuropathy, spasticity, and microcephaly, less frequently seizures, movement disorder, hearing loss, and respiratory failure. Brain imaging may show abnormalities of the corpus callosum, basal ganglia, and midbrain, cerebral or cerebellar atrophy, or white matter abnormalities. The condition is frequently fatal at an early age.

Associated genes (1):
- FDXR (ferredoxin reductase): disease-causing germline mutation(s), PMID:29040572

Identifier: ORPHA:543470
Parent terms: is a Rare syndromic genetic deafness; is a Mitochondrial disorder due to a defect in assembly or maturation of the respiratory chain complexes; is a Neurometabolic disease; is a Rare hereditary metabolic disease with peripheral neuropathy; is a Rare syndromic intellectual disability without multiple congenital anomalies/dysmorphic syndrome; is a Syndromic hereditary optic neuropathy
